Gene set: tnfsf10
Species: Homo sapiens
Database: Harmonizome dataset GeneRIF Biological Term Annotations
Description: tumor necrosis factor (ligand) superfamily, member 10. The protein encoded by this gene is a cytokine that belongs to the tumor necrosis factor (TNF) ligand family. This protein preferentially induces apoptosis in transformed and tumor cells, but does not appear to kill normal cells although it is expressed at a significant level in most normal tissues. This protein binds to several members of TNF receptor superfamily including TNFRSF10A/TRAILR1, TNFRSF10B/TRAILR2, TNFRSF10C/TRAILR3, TNFRSF10D/TRAILR4, and possibly also to TNFRSF11B/OPG. The activity of this protein may be modulated by binding to the decoy receptors TNFRSF10C/TRAILR3, TNFRSF10D/TRAILR4, and TNFRSF11B/OPG that cannot induce apoptosis. The binding of this protein to its receptors has been shown to trigger the activation of MAPK8/JNK, caspase 8, and caspase 3. Alternatively spliced transcript variants encoding different isoforms have been found for this gene. [provided by RefSeq, Jul 2010] (NCBI Entrez Gene Database, 8743)
Set type: biological term
Association: gene-biological term associations from literature-supported statements describing functions of genes
Measurement: association by literature curation

Genes (9):
CASP4 CASP6 IFNG LTB PDGFB PRM1 PRM2 TNFSF10 TNFSF12
